Organism: Canis lupus familiaris
Source: Gene Ontology annotations
Aspect: molecular function
Evidence codes: IBA biological aspect of ancestor; IEA electronic annotation

Genes annotated directly (1):
- ALDH18A1 (aldehyde dehydrogenase 18 family member A1): enables, IEA; IBA

GO term: glutamate-5-semialdehyde dehydrogenase (NADP+) activity
Catalysis of the reaction: L-glutamate 5-semialdehyde + NADP+ + phosphate = L-glutamyl 5-phosphate + H+ + NADPH.
Identifier: GO:0004350
Synonyms: glutamate-phosphate reductase activity; glutamylphosphate reductase activity
Parent terms: is a oxidoreductase activity, acting on the aldehyde or oxo group of donors, NAD or NADP as acceptor
